Compound: L-745870
Species: Homo sapiens
Database: DSigDB
Evidence: PubChem bioassay activity

Targets (4):
- USP1 (ubiquitin specific peptidase 1): Potency 50.1187 uM
- MAPT (microtubule associated protein tau)
- CYP1A2 (cytochrome P450 family 1 subfamily A member 2)
- TDP1 (tyrosyl-DNA phosphodiesterase 1): Potency 4.1095 uM
